Therapeutic Target Database, literature-reported target

Drugs by highest clinical status
Investigative: PMID23374866C31 (inhibitor)

Function: Promotes proteolytic processing of NFKB2/P100, which leads to activation of NF-kappa-B via the non-canonical pathway. Could act in a receptor-selective manner. Lymphotoxin beta-activated kinase which seems to be exclusively involved in the activation of NF-kappa-B and its transcriptional activity.
EC number: EC 2.7.11.25
Class: Kinase
Synonyms: NIK; NF-kappa-beta-inducing kinase; Mitogen-activated protein kinase kinase kinase 14; HsNIK
Gene: MAP3K14
Target: Serine/threonine-protein kinase NIK (MAP3K14)
